Jensen TISSUES
Organism: Homo sapiens
Source: Enrichr
Each entry lists genes or proteins expressed in a tissue or cell type.

## SW-948_cell
Genes: RNF125, AP4M1, FAM162A, KRT23, STK3

## Sclerenchyma
Genes: HIP1, CYTH3, RRP8, ESYT1, CTDP1, AGPS, BAZ2B, LSM4

## Secretory_trichome
Genes: EMX1, LINS1, SPEN, SNORD80, ABCC11

## Semitendinosus
Genes: PTBP2, PYCR3, SMU1, C6orf15, MAD2L1BP, GOLGA8B, HSA-MIR-5187-3P, GOLGA8A

## Shoot
Genes: ATP4A, APEX1, MDH1, ME3, ATP12A, PRODH

## Shs
Genes: ZNHIT3, TDO2, B4DEV8, TESMIN, DKFZP686D09174, SHE

## SiHa_cell
Genes: TUSC8, MRPS28, RBMX2, MIR378F, RAC3, HSA-LET-7E-3P, NOL7

## Sickle_cell
Genes: MIPEP, USP38, BCAM, HBG2, HBS1L, BCL11A, OPRPN, RPAP3

## Sinus_node
Genes: SHOX2, USH1G, CACNA1D, SHOX, HCN3, HCN2

## Skin_carcinoma_cell_line
Genes: CDCP1, PTGER3, MRTFA, STX8, MRTFB, RCE1, TSPAN1

## Skin_mucus
Genes: C1QC, RPL36AL, GLDC, RPL35, OST4, SPMIP6

## Skpndw
Genes: NDUFB9, NFIC, LRATD2, MTSS1, CLDN1, USH1C, TRIB1

## Slow_twitch_muscle_fiber
Genes: MTCH1, SNORD47, HECW2, USP24, SNORD118, SNORD117, SNORD53

## Soft_tissue_sarcoma_cell_line
Genes: RPS16, TP73, MTAP, ZNF395, FPGS, MYDGF, RAD17, MID2

## Somatosensory_cortex
Genes: GTF3C5, ATP5PF, CXXC5, CIC, CTBS

## Spinal_root
Genes: COL6A1, IL24, FTH1, HSF4, KLK8

## Sprout
Genes: MBTPS2, RBM26, CIPC, NDFIP2, PTGER2, DENND11, SPRR1A

## Sternal_cartilage
Genes: ACAN, XYLT1, AP1S2, XYLT2, IGF1, IGF2, COA8

## Sternocleidomastoid_muscle
Genes: CRYGB, RTEL1-TNFRSF6B, DNAJC1, ADCK2, BAZ2A, ALX3, HSPBAP1

## Stipule
Genes: SI, EQTN, SLC9C1, ERGIC3, ERGIC2

## Stolon
Genes: TMEM102, RAB20, KIFC3, TMEM11, PITPNM3, ACO2, DEGS1, IQCH

## Storage_root
Genes: PLAC8, PPME1, STON1, PPA1, STON1-GTF2A1L, YRDC, ATR, CNGB1

## Stratum_granulosum
Genes: SPINK9, CGN, CALML3, LYPD5, KLK13

## Stratum_lucidum
Genes: CA13, GRM3, SLC30A3, SLC17A7, PLXNA4, SYN1

## Subcommissural_organ
Genes: AP5M1, PCP4L1, ZFHX4, SYT17, ULK4, RFX3, COL11A1, TNPO2

## Sublingual_gland
Genes: AMY1A, SIGLEC12, AMY1C, C4BPA, STATH, HTN1

## Syncytiotrophoblast
Genes: ENDOU, VANGL2, SLC22A9, PKD2, MFSD2A, SLC22A11

## T-REx_293_cell
Genes: HSA-MIR-22-5P, HSA-MIR-22-3P, HSA-MIR-18A-5P, SLC5A10, MIR429

## TBY-2_cell
Genes: IDI1, ECHDC1, SYNRG, KLHL27, SCAMP2, AZIN2

## TF-1_cell
Genes: HNF1A, GTF2B, PDCD5, NR2F1, MOK

## TK-6_cell
Genes: NTHL1, SNHG11, POLD3, PIGL, SOX2-OT, SNHG7, SNHG5, SNHG6

## TM-3_cell
Genes: TRHR, NUDT21, AMHR2, PAQR5, TPM3, COX7A2

## TSA_cell
Genes: GPRC6A, KCNQ2, PRDX2, KCNQ3, KCNN3, CLCN3

## Tek
Genes: IFNA13, TIE1, NPHP3, ARL8A, MOB3B

## Telson
Genes: HBM, ALPP, MT-CO1, MOGS, KRT78

## Tenia_tecta
Genes: PALMD, LMO3, HS2ST1, ADIG, CA14

## Tepal
Genes: POLR2B, NPW, MT-TT, AP3B2, AP3B1, SLC25A46

## Thymic_medulla
Genes: CCR7, RELB, FOXP3, FOXN1, PSMB11

## Thymic_stromal_cell
Genes: SLC6A7, SLC46A2, PRSS16, SND1-IT1, RELB, FOXP3, FOXN1, PSMB11

## Thymoma_cell
Genes: ENDOU, IL1A, SMARCC1, LCK, CD4, CD8B, NOB1, MATR3

